Organism: Homo sapiens
Source: miEAA, GO Annotations indirect mature

microRNAs (253):
hsa-let-7e-5p, hsa-miR-103a-3p, hsa-miR-107, hsa-miR-10a-5p, hsa-miR-1180-3p, hsa-miR-1184, hsa-miR-1200, hsa-miR-1205, hsa-miR-1207-5p, hsa-miR-1224-3p, hsa-miR-1225-3p, hsa-miR-1226-3p, hsa-miR-1234-3p, hsa-miR-124-3p, hsa-miR-1245b-5p, hsa-miR-1249-5p, hsa-miR-125a-5p, hsa-miR-125b-5p, hsa-miR-1277-5p, hsa-miR-128-1-5p, hsa-miR-128-2-5p, hsa-miR-128-3p, hsa-miR-1281, hsa-miR-1296-3p, hsa-miR-1302,
hsa-miR-1303, hsa-miR-1306-5p, hsa-miR-141-3p, hsa-miR-142-3p, hsa-miR-1470, hsa-miR-149-3p, hsa-miR-149-5p, hsa-miR-150-5p, hsa-miR-155-5p, hsa-miR-15a-5p, hsa-miR-15b-5p, hsa-miR-16-5p, hsa-miR-17-3p, hsa-miR-181a-5p, hsa-miR-181b-5p, hsa-miR-181c-5p, hsa-miR-181d-5p, hsa-miR-1827, hsa-miR-183-3p, hsa-miR-184, hsa-miR-185-5p, hsa-miR-186-5p, hsa-miR-1909-3p, hsa-miR-1915-3p, hsa-miR-1915-5p,
hsa-miR-193b-5p, hsa-miR-194-3p, hsa-miR-195-5p, hsa-miR-200a-3p, hsa-miR-20a-5p, hsa-miR-20b-3p, hsa-miR-2110, hsa-miR-223-3p, hsa-miR-26b-5p, hsa-miR-27a-3p, hsa-miR-27b-3p, hsa-miR-296-3p, hsa-miR-29a-5p, hsa-miR-3064-5p, hsa-miR-3065-5p, hsa-miR-30a-5p, hsa-miR-3116, hsa-miR-3120-3p, hsa-miR-3120-5p, hsa-miR-3127-3p, hsa-miR-3131, hsa-miR-3135a, hsa-miR-3142, hsa-miR-3149, hsa-miR-3150a-3p,
hsa-miR-3150b-3p, hsa-miR-3158-5p, hsa-miR-3200-3p, hsa-miR-329-3p, hsa-miR-330-3p, hsa-miR-335-5p, hsa-miR-345-5p, hsa-miR-34a-5p, hsa-miR-3613-3p, hsa-miR-362-3p, hsa-miR-3622a-3p, hsa-miR-3622b-3p, hsa-miR-3670, hsa-miR-3671, hsa-miR-3688-3p, hsa-miR-369-3p, hsa-miR-371b-5p, hsa-miR-373-5p, hsa-miR-374a-5p, hsa-miR-374b-5p, hsa-miR-376c-3p, hsa-miR-378a-5p, hsa-miR-383-5p, hsa-miR-3908, hsa-miR-3914,
hsa-miR-3929, hsa-miR-3941, hsa-miR-3942-5p, hsa-miR-3943, hsa-miR-410-3p, hsa-miR-411-5p, hsa-miR-423-5p, hsa-miR-424-5p, hsa-miR-4261, hsa-miR-4283, hsa-miR-4297, hsa-miR-4298, hsa-miR-4306, hsa-miR-4324, hsa-miR-4421, hsa-miR-4427, hsa-miR-4428, hsa-miR-4433a-5p, hsa-miR-4436a, hsa-miR-4437, hsa-miR-4438, hsa-miR-4450, hsa-miR-4453, hsa-miR-4478, hsa-miR-450a-2-3p,
hsa-miR-4512, hsa-miR-451b, hsa-miR-4523, hsa-miR-4524a-3p, hsa-miR-4538, hsa-miR-4644, hsa-miR-4646-3p, hsa-miR-4648, hsa-miR-4654, hsa-miR-4659a-3p, hsa-miR-4659a-5p, hsa-miR-4659b-3p, hsa-miR-4659b-5p, hsa-miR-4662a-5p, hsa-miR-4666a-5p, hsa-miR-4674, hsa-miR-4680-3p, hsa-miR-4689, hsa-miR-4690-3p, hsa-miR-4700-3p, hsa-miR-4703-5p, hsa-miR-4707-3p, hsa-miR-4726-3p, hsa-miR-4728-3p, hsa-miR-4728-5p,
hsa-miR-4749-3p, hsa-miR-4762-5p, hsa-miR-4763-3p, hsa-miR-4769-5p, hsa-miR-4772-3p, hsa-miR-4784, hsa-miR-4796-3p, hsa-miR-483-5p, hsa-miR-497-5p, hsa-miR-498-5p, hsa-miR-5000-3p, hsa-miR-5011-5p, hsa-miR-5089-5p, hsa-miR-5093, hsa-miR-5187-3p, hsa-miR-520g-3p, hsa-miR-520h, hsa-miR-539-5p, hsa-miR-541-3p, hsa-miR-542-5p, hsa-miR-544a, hsa-miR-544b, hsa-miR-548c-3p, hsa-miR-5579-3p, hsa-miR-5581-5p,
hsa-miR-562, hsa-miR-5685, hsa-miR-5692b, hsa-miR-5692c, hsa-miR-5694, hsa-miR-5699-3p, hsa-miR-574-3p, hsa-miR-603, hsa-miR-607, hsa-miR-6078, hsa-miR-611, hsa-miR-615-3p, hsa-miR-616-3p, hsa-miR-616-5p, hsa-miR-639, hsa-miR-6504-3p, hsa-miR-6504-5p, hsa-miR-654-5p, hsa-miR-660-3p, hsa-miR-661, hsa-miR-665, hsa-miR-6720-3p, hsa-miR-6721-5p, hsa-miR-6722-3p, hsa-miR-6730-3p,
hsa-miR-6734-3p, hsa-miR-6738-3p, hsa-miR-6742-5p, hsa-miR-6746-3p, hsa-miR-6748-3p, hsa-miR-6756-3p, hsa-miR-6757-5p, hsa-miR-676-5p, hsa-miR-6763-5p, hsa-miR-6764-5p, hsa-miR-6765-3p, hsa-miR-6769a-3p, hsa-miR-6769a-5p, hsa-miR-6769b-5p, hsa-miR-6770-5p, hsa-miR-6776-3p, hsa-miR-6777-5p, hsa-miR-6785-5p, hsa-miR-6791-3p, hsa-miR-6797-5p, hsa-miR-6808-5p, hsa-miR-6810-5p, hsa-miR-6829-3p, hsa-miR-6831-3p, hsa-miR-6832-5p,
hsa-miR-6835-3p, hsa-miR-6838-5p, hsa-miR-6840-3p, hsa-miR-6857-5p, hsa-miR-6858-5p, hsa-miR-6869-5p, hsa-miR-6872-3p, hsa-miR-6875-3p, hsa-miR-6877-5p, hsa-miR-6883-5p, hsa-miR-6887-3p, hsa-miR-6889-5p, hsa-miR-6893-5p, hsa-miR-7107-5p, hsa-miR-7112-5p, hsa-miR-7151-3p, hsa-miR-7159-5p, hsa-miR-7856-5p, hsa-miR-7977, hsa-miR-8075, hsa-miR-8485, hsa-miR-873-5p, hsa-miR-877-3p, hsa-miR-92a-1-5p, hsa-miR-92a-3p,
hsa-miR-93-3p, hsa-miR-940, hsa-miR-99a-5p

microRNA set: protein methyltransferase activity (GO:0008276)
